Set: DG(22:4n6/0:0/18:4n3)
Species: Homo sapiens
Database: Harmonizome dataset HMDB Metabolites of Enzymes
Link: http://www.hmdb.ca/metabolites/HMDB56354
Set type: metabolite
Association: protein-metabolite associations by manual literature curation
Measurement: association by literature curation

Genes (108):
AGK AKAP13 ARAF ARHGAP29 ARHGAP45 ARHGEF2 ARHGEF28 AWAT1 AWAT2 BRAF CDC42BPA CDC42BPB CDC42BPG CDIPT CDS1 CDS2 CEL CHPT1 CIT DAGLA DAGLB DEF8 DGAT1 DGAT2 DGAT2L6
DGKA DGKB DGKD DGKE DGKG DGKH DGKI DGKK DGKQ GAL3ST1 GMIP KSR1 KSR2 LIPC LIPE LIPF LIPG LPL MOGAT1 MOGAT2 MOGAT3 MYO9B PCYT1A PGS1 PITPNM1
PLCB1 PLCB2 PLCB3 PLCB4 PLCD1 PLCD3 PLCD4 PLCE1 PLCG1 PLCG2 PLCH1 PLCH2 PLCZ1 PLEKHM1 PLEKHM3 PLPP1 PLPP2 PLPP3 PNLIP PNLIPRP1 PNLIPRP2 PNLIPRP3 PNPLA2 PNPLA3 PNPLA4
PRKCA PRKCB PRKCD PRKCE PRKCG PRKCH PRKCI PRKCQ PRKCZ PRKD1 PRKD2 PRKD3 RAF1 RAPGEF2 RASGRP1 RASGRP2 RASGRP4 RASSF1 ROCK1 ROCK2 SGMS1 SGMS2 SLC27A1 STAC3 TNS2
TRPC3 TRPC6 TRPC7 UNC13A UNC13B UNC13C VAV2 VAV3
